# TG(18:2(9Z,12Z)/o-18:0/18:3(6Z,9Z,12Z))

Organism: Homo sapiens
Source: Harmonizome dataset HMDB Metabolites of Enzymes
Set type: metabolite
Association: protein-metabolite associations by manual literature curation
Measurement: association by literature curation

Genes (34):
APOC3, PNPLA3, CETP, MOGAT1, PNLIPRP1, MOGAT2, P4HB, SLC27A1, CD36, LIPA, LPL, APOA1, CPT1B, APOB, CEL, PNPLA4, CPT1A, PNLIPRP2, APOE, MGLL, LIPE, LIPG, DGAT1, LIPC, CPT2,
MTTP, APOA4, APOA5, MOGAT3, DGAT2, PNLIP, CES1, LIPF, PLB1

Link: http://www.hmdb.ca/metabolites/HMDB52832
